# intracellular protein-containing complex

Organism: Saccharomyces cerevisiae S288C
Source: Gene Ontology annotations
Aspect: cellular component
Further genes annotated only to more specific terms: 480
Evidence codes: IEA electronic annotation

A protein-containing complex located intracellularly.

Genes annotated directly (1):
- RPA135 (DNA-directed RNA polymerase I core subunit RPA135): part of, IEA

Identifier: GO:0140535
Parent terms: is a protein-containing complex
Child terms with annotated genes: ubiquitin ligase complex (100); proteasome complex (41); cytosolic tRNA wobble base thiouridylase complex (1); fatty acid synthase complex (3); proteasome core complex (15); cAMP-dependent protein kinase complex (4); CAAX-protein geranylgeranyltransferase complex (2); calcineurin complex (3); protein kinase CK2 complex (4); sulfite reductase complex (NADPH) (2); aminoacyl-tRNA synthetase multienzyme complex (3); proteasome core complex, alpha-subunit complex (7); TRAPP complex (11); CCR4-NOT complex (13); CCR4-NOT core complex (10); RNA polymerase complex (78); glutamyl-tRNA(Gln) amidotransferase complex (3); BLOC complex (6); protein acetyltransferase complex (59); ubiquitin conjugating enzyme complex (6); mannosyltransferase complex (20); nucleotide-activated protein kinase complex (7); guanyl-nucleotide exchange factor complex (15); ribonuclease H2 complex (3); vacuolar transporter chaperone complex (5); elongator holoenzyme complex (6); RNA cap binding complex (7); TOR complex (10); DNA polymerase complex (14); tRNA-specific adenosine-34 deaminase complex (2); nonhomologous end joining complex (3); cytosolic [4Fe-4S] assembly targeting complex (8); protein folding chaperone complex (20); ubiquitin activating enzyme complex (2); endonuclease complex (35); UBR1-RAD6 ubiquitin ligase complex (2); MUB1-RAD6-UBR2 ubiquitin ligase complex (3); RAD6-UBR2 ubiquitin ligase complex (2); RSP5-BUL ubiquitin ligase complex (4); RPB4-RPB7 complex (2)
